Compound: O,P'-DDT
Species: Homo sapiens
Database: DSigDB
Evidence: PubChem bioassay activity

Targets (7):
- NR1I2 (nuclear receptor subfamily 1 group I member 2): Potency 39.8107 uM
- ALDH1A1 (aldehyde dehydrogenase 1 family member A1): Potency 22.3872 uM
- ESR1 (estrogen receptor 1): Potency 0.6963 uM; Potency 1.1323 uM; Ratio Potency (uM) 1.44335 uM; Potency 1.5849 uM
- AR (androgen receptor): Potency 43.935 uM
- NR1H4 (nuclear receptor subfamily 1 group H member 4): Potency 18.103 uM; Potency 22.3872 uM
- NFE2L2 (NFE2 like bZIP transcription factor 2): Potency 61.1306 uM; Potency 74.978 uM
- NR3C1 (nuclear receptor subfamily 3 group C member 1): Potency 20.3119 uM; Potency 22.0197 uM
